# regulation of calcineurin-mediated signaling

Organism: Mus musculus
Source: Gene Ontology annotations
Aspect: biological process
Evidence codes: IMP mutant phenotype

Any process that modulates the frequency, rate or extent of calcineurin-mediated signaling.

Genes annotated directly (1):
- Slc8a2 (solute carrier family 8 (sodium/calcium exchanger), member 2): acts upstream of, IMP (occurs in CA1 field of hippocampus) PMID:29274751

Further genes annotated to more specific terms (43):
- Fhl2 (four and a half LIM domains 2)
- Erbb3 (erb-b2 receptor tyrosine kinase 3)
- Homer3 (homer scaffolding protein 3)
- Homer2 (homer scaffolding protein 2)
- Actn3 (actinin alpha 3)
- Cmya5 (cardiomyopathy associated 5)
- Slc9a1 (solute carrier family 9 (sodium/hydrogen exchanger), member 1)
- Lmcd1 (LIM and cysteine-rich domains 1)
- Dyrk2 (dual-specificity tyrosine phosphorylation regulated kinase 2)
- Igf1 (insulin-like growth factor 1)
- Mapk7 (mitogen-activated protein kinase 7)
- Myoz1 (myozenin 1)
- Chp2 (calcineurin-like EF hand protein 2)
- Atp2b4 (ATPase, Ca++ transporting, plasma membrane 4)
- Mir1a-2 (microRNA 1a-2)
- Sppl3 (signal peptide peptidase 3)
- Ppp3cb (protein phosphatase 3, catalytic subunit, beta isoform)
- Rcan1 (regulator of calcineurin 1)
- Mtor (mechanistic target of rapamycin kinase)
- Clec7a (C-type lectin domain family 7, member a)
- Akap6 (A kinase anchor protein 6)
- Plcg2 (phospholipase C, gamma 2)
- Camta1 (calmodulin binding transcription activator 1)
- Ppp3r1 (protein phosphatase 3, regulatory subunit B, alpha isoform (calcineurin B, type I))
- Cherp (calcium homeostasis endoplasmic reticulum protein)
- Gsk3b (glycogen synthase kinase 3 beta)
- Tbc1d10c (TBC1 domain family, member 10c)
- Nfat5 (nuclear factor of activated T cells 5)
- Myoz2 (myozenin 2)
- Ppp3cc (protein phosphatase 3, catalytic subunit, gamma isoform)
- 3425401B19Rik (RIKEN cDNA 3425401B19 gene)
- Slc12a1 (solute carrier family 12, member 1)
- Efhb (EF hand domain family, member B)
- Prnp (prion protein)
- Nrg1 (neuregulin 1)
- Ptbp1 (polypyrimidine tract binding protein 1)
- Tnf (tumor necrosis factor)
- Mir1a-1 (microRNA 1a-1)
- Ppp3r2 (protein phosphatase 3, regulatory subunit B, alpha isoform (calcineurin B, type II))
- Cib1 (calcium and integrin binding 1)
- Ppp3ca (protein phosphatase 3, catalytic subunit, alpha isoform)
- Chp1 (calcineurin-like EF hand protein 1)
- Akap5 (A kinase anchor protein 5)

Identifier: GO:0106056
Parent terms: is a regulation of calcium-mediated signaling
Regulates: regulates calcineurin-mediated signaling
Child terms with annotated genes: regulation of calcineurin-NFAT signaling cascade (43); negative regulation of calcineurin-mediated signaling (16); positive regulation of calcineurin-mediated signaling (22)
